Organism: Gallus gallus
Source: Gene Ontology annotations
Aspect: biological process
Evidence codes: IBA biological aspect of ancestor; IEA electronic annotation

Genes annotated directly (4):
- ELOVL2: involved in, IBA
- ELOVL5: involved in, IBA; IEA
- ELOVL6: involved in, IEA
- ELOVL7: involved in, IEA

GO term: fatty acid elongation, monounsaturated fatty acid
Elongation of a fatty acid chain into which one C-C double bond has been introduced.
Identifier: GO:0034625
Parent terms: is a fatty acid elongation, unsaturated fatty acid
